Disease: basaloid squamous cell carcinoma
Species: Xenopus tropicalis
Database: Alliance of Genome Resources disease annotations
Description: A squamous cell carcinoma that has a solid, closely packed growth of cells with hyperchromatic nuclei, scant cytoplasm, small cystic spaces, and foci of necrosis. It has overlying squamous dysplasia, rare foci of overt keratinization, and/or coexistent keratinizing squamous cell carcinoma.
Identifier: DOID:5522
Synonyms: Basaloid carcinoma
Parent terms: is a squamous cell carcinoma; is a basal cell carcinoma
Evidence codes: IEA electronic annotation

Associated genes (1):
- ptch1 (patched 1): implicated via orthology, IEA based on PTCH1 (Hsa)
